H1R
Caenorhabditis elegans, Alliance of Genome Resources curated wild-type expression

Seam hypodermal cell, postembryonic blast cell

Identifier: WBbt:0004765
Parent terms: is a seam cell; is a embryonic cell; is a H cell

Genes expressed here (12):
- cdh-3 (Cadherin-3): (Nematoda Life Stage, in situ reporter) PMID:9012534
- ceh-16 (Homeobox protein engrailed-like ceh-16): (Nematoda Life Stage, in situ reporter) PMID:15659483
- cye-1 (G1/S-specific cyclin-E): (Nematoda Life Stage, immunohistochemistry) PMID:12606285
- egl-18 (Putative transcription factor egl-18): (Nematoda Life Stage, in situ reporter) PMID:23633508
- hbl-1 (C2H2-type domain-containing protein;Hunchback-like protein): (Nematoda Life Stage, in situ reporter) PMID:9917360
- lin-14 (Protein lin-14): (Nematoda Life Stage, immunohistochemistry) PMID:1916265; (Nematoda Life Stage, immunohistochemistry) PMID:2922060
- lin-22 (Helix-loop-helix protein lin-22): (L2 larva Ce, RNA in situ) PMID:29108019
- lon-3 (Cuticle collagen lon-3): (Nematoda Life Stage, in situ reporter) PMID:12019225
- nhr-168 (Nuclear Hormone Receptor family): (Nematoda Life Stage, in situ reporter) PMID:11997343
- peb-1 (FLYWCH-type zinc finger-containing protein peb-1): (Nematoda Life Stage, immunohistochemistry) PMID:15581870
- rnt-1 (Runt-related transcription factor rnt-1): (Nematoda Life Stage, in situ reporter) PMID:16236764
- unc-130 (Forkhead box protein unc-130): (Nematoda Life Stage, immunohistochemistry) PMID:11018015
